Epithalamus
Mus musculus (genes given as human orthologs), Harmonizome dataset Allen Brain Atlas Adult Mouse Brain Tissue Gene Expression Profiles

The caudal part of the roof and the adjoining lateral walls of the third ventricle of the diencephalon, comprising the habenular nuclei and their commissure, pineal body, and commissure of the epithalamus. (BRENDA Tissue and Enzyme Source Ontology, BTO_0000175)

Set type: tissue
Association: gene-tissue associations by differential expression of gene across tissues
Measurement: gene expression by in situ hybridization

High expression (718):
INTS3, CLEC18B, INSYN1, ANO1, WFIKKN2, MINAR1, FUT7, CNNM2, LRRC55, CTNNBIP1, PRKAR2A, SCUBE1, KLK14, KCTD8, NWD2, HERPUD1, GPR151, LAMC3, GREM1, DDX59, PRKCQ, TAC3, SPMIP10, NEK7, ACOX1,
SCRN1, TMEM131L, MAP3K6, VAV2, CBLN2, CHRNB3, GDPD5, SCUBE3, VWA3B, ZMYM2, LRRC3B, ABHD13, NRN1, TSPAN13, CCT2, GPR139, CTSC, GABBR1, SYCE3, CACNB3, NECAB2, NPTX2, CACFD1, CNST, PXYLP1,
LBH, FRY, NCK2, PTPDC1, TMEM176B, LAMA5, WDFY1, KRT71, PPIL6, LRP6, OR14J1, NRP2, UBXN1, ACKR2, MORN2, NECAB3, WDR91, HDGFL2, TMEM222, CSRP2, RAD23B, CDC23, CDHR4, ZDHHC18, TFRC,
DUS3L, MAP1B, CNMD, TRIM36, IQUB, C10orf53, RAP1B, PCNX4, CHRNA3, MARK2, PIGB, NPR1, IRX1, TBX22, CUBN, MGAT4A, KLHDC8B, CHST2, ZCCHC18, GABBR2, ELFN1, CARMIL1, TNR, PNP, SYT15,
GANAB, MMP8, SERPINB4, MMUT, CXXC1, SULF1, KLHL22, SYTL1, FZD7, DLC1, CD63, RSPO3, GFRA1, DNAAF3, RBM12B, ZFAND6, CPOX, DENND2B, CDK14, CFAP157, HIPK1, PCDH10, MSX1, DSP, KLF13,
U2SURP, ITGA9, PCDHA5, UBP1, CBFA2T3, CHST10, MCUB, DPP7, LRRC46, AMIGO2, METTL27, CRLF1, ZSCAN26, SERPINF2, SLC39A12, UTP18, OPRM1, NXT1, MPI, PMPCA, HJV, MITF, OTC, DRC11, RAP1GAP,
PPP1R11, RSPO4, RPL13, POU4F1, VRK1, C5, RIN3, NCBP2, MME, COL5A3, ZNF579, GPR4, DDIT3, CABLES1, PKIB, FREM1, DNAI4, AKNA, MED25, MED13, MED28, WAC, EEF1A1, SNRNP48, LGALS3BP,
NID2, SS18, XPO6, INMT, EEF2KMT, PTPRS, DCTN4, MED16, PRSS36, CFAP43, RCN3, TMEM87B, SLC2A13, THSD7A, PDZD8, C1QL2, VSTM2B, MAN2B2, RHOBTB2, DCAKD, VHL, RPL26, CLEC4D, CEP112, DTX3,
NOS2, CFAP54, DAPK1, HOATZ, PHF5A, ORAI2, APBA1, MAP10, ZNF354B, ROBO1, CLVS2, WDR38, MUSK, ZNF277, RSBN1L, GLG1, AURKAIP1, GPBP1, XPR1, LY6G5B, IK, ENKUR, FHAD1, FAM32A, MICOS13,
AXIN2, XKR9, SLC26A11, PLCG1, YIPF1, TDRD1, KCNMA1, UMPS, DNAH12, HTR4, ZKSCAN5, FLCN, DCAF13, KPNB1, OR13C8, SPX, TDO2, CFAP44, ADGRF4, INSL6, UNC79, BCL2A1, NTF3, ERICH6B, SLC35G1,
HAUS1, ZSWIM8, ZNF18, MMGT1, TNFAIP8, MCM8, PDX1, NDUFB7, LRRTM4, NEK6, ZNF512B, ARRB2, TPRKB, HMCN1, CHFR, SYNPR, AMT, STEAP1, SFI1, MMP28, TARDBP, JAKMIP2, SMIM5, DYRK1B, KISS1R,
SLC13A4, LTAP1, LZTR1, CEMIP2, KCNJ11, CFAP161, TRPV4, PARP4, STXBP4, CFLAR, CTNNB1, SEC24D, NPRL3, CFAP141, EIF3L, XRN1, ZKSCAN1, CPSF1, MGAT4C, SLC25A41, CDH8, NFAM1, PLOD2, C2CD5, CDADC1,
RCC2, OR2AG1, C22orf23, CPXM1, INHBE, NECTIN2, RRM2, RTL6, ZNF780A, DEF8, ZNF787, DALRD3, PDLIM4, EIF3E, C2CD4C, ITGB2, DDX18, SHISAL1, TASOR, MTMR1, ZMYM4, TTLL8, C6orf62, MNMIP1, ARHGAP39,
ABCA4, TNFRSF25, SLC7A11, LYST, C20orf96, DCST1, LRATD2, SRSF9, EPHA1, SEMA3D, PUDP, RNF114, EQTN, SNX31, ID3, KLRB1, PIP5K1B, AK7, HEPHL1, DNASE1, AIFM3, UGT2B7, GNS, TRIM11, THSD7B,
CCL25, CABP5, IRX2, VWA3A, SPAG16, PHF2, RING1, COX18, FANCC, KCNG2, WIPI2, TTLL6, ZNF146, OR4C3, NEMP1, CNPY1, ATG13, KIF9, NT5C2, GSTM2, CA9, DNAH2, OTX2, TMEM212, SLC5A6,
MVB12B, TTC36, ID1, ARFGAP2, SPEN, TMEM72, WFDC1, SPSB3, PCOLCE, PDZD11, FADS1, USP18, HEMK1, PRRC2C, AMER3, TRIM32, SEMA5A, SMPDL3A, METTL2A, ADGRD1, PARP10, DDX41, TMC7, ELOVL7, ZNF608,
GID4, LOC100652824, WDR43, MGA, CIDEA, PIP5K1A, PAPSS2, CACNA1E, PCDHB8, MAU2, CYS1, MYRFL, PROX1, ASB14, SIPA1L2, PYGM, FOXF1, RPL22, OBSCN, CDK7, SSNA1, AASS, TCP11L2, SORBS3, RFC1,
TACR1, IFT46, CCND3, MESP1, PLK5, NSUN7, CLEC14A, GPRIN2, EPHA7, ST18, GNG5, PISD, SAXO5, EFHC1, LSG1, RANBP6, EHMT1, RELCH, STPG4, ODAD2, TSGA10, KIAA0232, HENMT1, GPR179, ISG20,
ALOXE3, VPS13B, ZIC1, HSPA4, TNFRSF18, MZF1, RASL10A, ZPBP, RGMA, MUS81, DVL1, SH3BP4, AQP3, BAZ1B, SLC25A29, AOPEP, NOB1, SAMD11, USP19, RGCC, DYNLRB2, MFRP, DNAH6, TLCD4, FBXO25,
UAP1L1, PCGF6, FCN1, HNRNPH3, STX18, CLTRN, AP3B2, PMVK, PM20D1, LHFPL2, PSMC3IP, FAM234B, MYO7A, NKTR, SNX29, ARL2BP, BLTP2, LZIC, CPSF6, CHORDC1, LUC7L2, FAM163B, ZNF778, TMED6, CHP2,
DERL1, UBXN10, PUS10, DCPS, FEM1B, UBE2T, TTC16, DISP3, CERS6, TMEM74, GGNBP2, DSG3, PLCD3, SMARCD1, B3GAT1, DUSP4, PGPEP1, GDF11, PSMA1, FADS2, TMEM160, NEIL1, MYO1E, CYP2C18, MDFI,
ATF5, GRIK4, ZPLD1, MAF1, CYTH2, LOC100506944, SLC24A5, MSI1, SAMD14, SLC29A1, LY6G6C, CFAP69, STRA8, DYNC1LI1, H1-2, AEBP1, RSAD2, PACRG, MPHOSPH10, ITCH, FAM161A, RPS17, H4C16, LCN9, MBD2,
ADAMTS6, SREBF1, POSTN, ARMC3, NUDT13, CDS2, FAM181B, LRP8, ADGRG7, TEX9, KIF13A, LRRC36, RPS15A, TLCD2, TGFB2, ABHD17C, TPCN1, FAM3B, KREMEN1, SPAG7, NPR2, NDC1, WFDC5, NID1, C1QB,
NLRC5, SF3A3, DSTN, MTMR12, CLDN4, NUP153, ACE, SLC25A42, KMT2C, CTLA4, FGF16, WDR86, REV1, ADCY8, DNAH9, WDR44, SYBU, VPS13C, RAB21, RPL27A, PDGFC, CD9, YIPF3, MYLK3, SUSD2,
SPON1, GPR160, TNFAIP2, STX5, SSU72, STXBP3, MLF1, SLC25A27, SPINT2, CYP7B1, C7orf25, FXR2, MAOA, MSL2, RNF215, AHDC1, ACAD8, BCOR, ARMCX2, STUM, FAM167A, NPM3, LEFTY2, OGDH, DENND4C,
NOL4L, TEKT1, TICAM1, OSBPL3, CDC14A, SUCLG2, RRM2B, TBC1D9, PPFIA2, MMP14, DCAF12L2, AKR7A2, P2RY1, NSG2, CRTC1, GLCE, KCNK4, FAM216A, SLC35E2B, CLDN2, WRNIP1, NWD1, GRIP1, HDAC1, IL4R,
ATP11C, HNRNPU, EMG1, HECTD4, CTRL, OSBPL2, HYOU1, HYAL4, EHD3, PI4KA, DLEC1, DAPP1, TAF1, ATP11A, TLE2, HAUS5, SMARCC2, LIN37, NTN3, HFE, IGSF5, CCDC97, SPRY4, DNAJB13, DCDC1,
CCDC13, LBX1, SYNE1, KRT40, TAOK2, CHCHD4, SMOC1, CIB1, DIXDC1, SNTB1, MTHFD1, TANC1, CD53, NTNG2, SPG21, TNFSF8, TNRC6B, ETFB, CECR2, LAMB1, BBS9, TRMU, KCNH8, KDM4D, CEMIP,
GPR156, VANGL1, TNIK, ECI1, RAMP2, AKAP8L, CLPSL2, RPRD1A, LRCOL1, HNRNPH1, SPATA18, PHACTR2, HOMER2, CDKL4, ABCA13, HGH1, PLEKHG2, EXOC4

Low expression (729):
NEUROD4, HARS1, AGTR1, WDR18, RAX, GABRP, PTPRT, TMEM128, ADCY3, PXN, FGF20, MTF1, SLC16A14, CTF1, ASGR1, GPR87, TAF1D, SAMD15, CERCAM, IL2RG, LGALS2, NR4A1, DLX2, GDF7, JAML,
RYK, KRT7, UGP2, NHERF4, SAA1, GTF2H4, BRAT1, CCKBR, TFCP2L1, CHRNB1, ANGPTL1, CHRM4, CCKAR, TSSC4, TNFRSF12A, HNF1B, ADRB2, L2HGDH, CRLS1, SGCD, LSM4, RARRES1, GJD2, B4GALT6, RCCD1,
NSUN5, ETV3, ADA, S100G, MAT1A, GPT, RBM19, ALKBH4, ENTPD6, BID, FBLN2, IL22RA1, MELK, PPP1R7, P2RY2, ADAM19, E2F4, EFNA3, SIGLEC10, PRIMPOL, GALNT11, STN1, LRP2BP, CNR2, NAA10,
DLX5, ATP12A, MCM5, TEX10, MEFV, FLI1, MEIS2, HLCS, FIMP1, TMC1, SINHCAF, GLIS2, LIPM, ZNHIT1, OR8H1, GPR174, BAIAP2L2, ERICH6, CRYBB1, CAVIN2, FBN2, ABHD11, CCN2, HEMK2, TRDN,
CHEK1, NQO2, MSRB2, LRRTM3, LGALS4, GLP2R, XIRP1, SCAMP3, KCNV2, GRIN3B, SLC32A1, MTBP, CA1, PFKFB3, FBXO2, TYMS, FOXB1, STIL, HOXC11, CTH, BBLN, LRRC26, AKAP3, RUNDC1, THTPA,
ARHGEF12, RPS13, TXK, TIMM17A, TOR4A, PIF1, PDLIM1, CASP14, SSTR3, TRNAU1AP, CRHR1, PAX8, NNMT, CRYGB, CCDC14, IAPP, AR, DPYSL4, GNAZ, F7, SLC35A4, HES6, DPF2, CPB2, PDE6D,
ZNRF2, ALG9, TNFAIP3, BMAL2, IGF2BP3, DYNC1I1, BCKDK, PRKCZ, TNN, ESRP2, DHCR7, CXCL16, SAMD3, DOK5, FGL2, SLC35B2, STAT5B, LINS1, GUCY2F, TAS2R4, PITX3, NRAP, MUC6, TMEM125, SH3BP5L,
CAMKMT, HIP1, ZBTB48, SLC11A2, NAALAD2, WEE2, SEMA4A, FBLN5, SYTL5, WNT10B, PLLP, PPP2CA, PROCR, PLB1, CCDC70, PDE4A, GRHPR, SGO1, GBA1, INTS7, TUT7, FGFRL1, STBD1, LMX1B, ITIH1,
CSRNP2, MYH11, OVCH2, TMC2, WDR70, KCNA10, NAPRT, MPZ, PXK, TRAPPC1, FBF1, IL20RB, LYZL1, ARHGAP26, ACKR1, GMFB, TEX28, ARX, MYPN, GNB5, PARP3, DEF6, PAM16, KCNMB3, SPATA16,
SAPCD2, GEM, TMEM101, PDCD11, OR51D1, RARA, TUT1, SLC4A10, TRAF3IP3, SELE, DNAJB12, FOXD3, SLC45A3, TMEM140, NMUR1, ANKRD49, HAS2, SIGMAR1, YIPF7, NLRP10, HTRA1, INTS9, SOFU1, CLIP4, OSBPL6,
PPID, GAD2, RHCG, SIX1, EPS8L3, CPLX4, CDC34, GJA3, DTYMK, CMTM4, CAMK2G, LOC100505478, EPS15L1, EEFSEC, LCN8, ADGRL2, PCDHAC2, GHRL, NKG7, KCNV1, TMEM14A, HNF1A, TERF2IP, ADAM7, BHMT2,
MRPL45, ZNF654, RBM38, LAS1L, TMEM218, APOA2, PRKCI, MDGA2, XK, SLC2A3, FGR, RGS19, PCNA, SART3, FRS3, EMD, TMEM52B, HOXD8, DMWD, ARHGDIG, HABP4, PDZK1IP1, TFEC, CD302, COL4A2,
AKAP6, F9, FOXJ3, SBNO1, KAT2B, TNF, CMC1, CASP9, CLDN8, LHX4, RTN2, RABEP2, ARMH3, TNNI3K, NR1I3, ELOC, DDX27, PCDHB12, P2RX3, ACTA1, NUBP1, WASHC1, GNG11, ETV6, APOA5,
ELOA, OTOL1, UBD, HIRIP3, FAF1, PHTF1, EPPIN-WFDC6, TRH, NT5C1B, PRELID3A, NFS1, ATP2A3, MOGS, ENTR1, SPMIP3, TRPV6, LCMT1, COQ5, KLK3, DSG1, SERPINI1, TEAD2, STAC2, SARS2, TMEM11,
PAPOLA, ZC3HC1, KIT, SLC34A2, DKKL1, DNAJC16, SYT12, NUAK1, PRDX2, TBATA, RUSC1, ANKS6, GAD1, ESYT1, DACT2, CDKN2B, CBY3, FKBP7, NUDT21, PRSS12, OMG, CYB561A3, FDX1, CARD11, BMPER,
TRIM50, IL17RD, GSTA3, CLPTM1L, VIL1, PIGZ, PLEKHA1, MS4A6A, MAPK14, TIRAP, GPANK1, PDGFB, CCN3, AURKA, ACP7, BCL7B, TSSK2, JMY, ADAMTSL5, KIFC1, BAG2, SLC31A2, CASP4, KIF2C, SRD5A2,
CYP1A2, AQP5, MMRN2, NEK2, BFSP1, PROC, GNE, MAPRE1, PIK3R5, IGF2BP2, SLC51A, LIAS, UPK3BL1, CIDEC, OXTR, ACSBG1, NUDT9, CYP2F1, CELSR2, NBR1, LRFN4, TRA2A, MIS18BP1, ZNF750, BACC1,
OR5A1, EBNA1BP2, PFKFB2, PTCD2, SLC9A8, GRIPAP1, MUC5B, TMEM65, MPO, TSGA10IP, TBXAS1, CDH1, MTERF2, RMND1, COL6A1, LCK, MOAP1, PCDHB4, SSBP2, MFSD6L, EIF4A3, ACTC1, GFI1B, COL23A1, ECM1,
LSM2, HNF4G, FAM241B, ALG14, SNRNP27, KCNC4, ST8SIA5, BCCIP, GPR84, EFNB1, SPON2, CCDC8, SEL1L, ARL5B, PLA2G2C, AHRR, RNF138, WNT5B, MTRES1, ARHGEF39, PHOX2B, PTPN22, TMEFF1, BEST2, KREMEN2,
GAS1, DDX19B, VAMP8, ZNF770, STUB1, AAMDC, CRISPLD2, CANT1, GARIN1B, PNMT, SLAMF7, LDLRAP1, STAP1, LAIR1, DET1, NELFE, ELAC2, MCRIP2, GPHN, PKP1, TRIM25, LMO2, USP48, SLC35F5, DENND2C,
EIF6, PI15, CHMP1A, UBE2L6, RAB2B, UCN3, TRAF2, GTF2H2, ZNF24, SYN1, ARHGEF9, NIPBL, DND1, ADAM2, SEMA4F, ALOX5AP, ASB2, OXT, UNC13C, REG4, RGS7, RAB7B, EVA1C, MRNIP, JUNB,
PDGFA, ERBB2, CD79B, ACBD6, STX1B, SLC35D3, CDH16, PPP1R35, KIN, TENT5A, CYBC1, DEXI, PCDHB14, TUBB4A, ADSS2, DAB2, ARHGAP25, SMIM19, AP1G2, SZT2, CRK, EFHD1, EPHB4, PHACTR1, GALNT5,
LRP3, AP4B1, KIF23, AURKB, MZT2A, MSLN, TLE6, IGSF6, ZG16, VASH2, PLK1, DEPP1, TUSC2, ZNF595, SELENOT, THG1L, CASK, PKIG, ZFAT, PNCK, LRRN4CL, CDKN2D, HGF, GRIN1, SLC26A8,
MRM3, CCL20, RAB19, TESMIN, PPIP5K2, WNT8B, DMAC2, ST3GAL3, MFNG, ZNF580, NAA60, VWA2, NPHP1, BIRC2, SFTPC, FEZ2, HSPA14, CPVL, CMTM3, TSC22D1, SLC19A2, GOLGA4, LEPROT, NPFFR2, KRT28,
ITPRIP, TMEM59L, C2orf42, POLR3C, SDF2L1, SRGAP3, ZNF280C, PPP1R14B, MMP19, HPGDS, PLET1, RIOK3, MRPS12, PFKM, AURKC, MEP1A, WDR31, ZBTB18, ABCA1, TMEM150B, LMBR1L, SOAT2, TTLL1, SAMD4B, SH2B2,
DFFA, TIMM50, NEGR1, PEX5, GLT1D1, TRAPPC2L, ZNF397, COPS8, IFNG, OCM, RNF208, HS3ST1, ANKIB1, GAL3ST4, CRH, AIRE, ACTL6B, ZRANB3, MS4A5, HESX1, ADCY4, VPS18, SURF2, TMEM14C, SEPTIN14,
RBMX2, C8orf33, DSC1, SLCO4A1, NUP210L, ESS2, GALNT12, TMBIM4, WNT1, ABCB7, APC, SDK1, SPACA4, NAV1, APLNR, FASTKD5, HORMAD2, LAMP5, PRR14L, CDC42EP3, SLC4A8, FKBP14, CSNK1D, ZFAND4, MATCAP2,
CAMSAP1, G3BP1, WWC2, FKBP8, LEFTY1, VPS37B, BFSP2, TRIB2, TMEM143, CUTC, CYFIP2, SLX4, CLSPN, RAB9A, SRPX, SHROOM2, SPATA21, EML6, ANXA7, THNSL1, PTTG1IP, RNASEH2A, RELB, E4F1, RPP14,
ARHGAP5, HDLBP, ATP2B4, XXYLT1, CLEC6A, RNF170, TOP2A, B3GNT8, CSRNP1, PTGIS, ATP5PF, COX11, FOXD2, TRPM8, CMKLR1, PTF1A, DOP1B, SLITRK1, SLC16A4, OTOA, CAPZA3, GRIA3, TRIM68, HTR1B, HTR2A,
TAAR9, SOST, IPO13, SRGAP2
